# PD230343

Organism: Homo sapiens
Source: Probes & Drugs

Targets (9):
- FTL (ferritin light chain): biochemical pActivity 4.5
- ALDH1A1 (aldehyde dehydrogenase 1 family member A1): biochemical pActivity 4.95
- MAPT (microtubule associated protein tau): biochemical pActivity 4.5
- LAP (Laryngeal adductor paralysis): biochemical pActivity 4.12
- KDM4E (lysine demethylase 4E): biochemical pActivity 4.4
- KMT2A (lysine methyltransferase 2A): biochemical pActivity 5.05
- TGR: biochemical pActivity 6.05
- FBXO3 (F-box protein 3): biochemical pActivity 4.55
- POLB (DNA polymerase beta): biochemical pActivity 6.0
